Organism: Schizosaccharomyces pombe
Source: PomBase single-locus phenotype annotations

Genes whose perturbation gives this phenotype (2):
- alp7 (kinetochore-associated protein Alp7): alp7delta(307-312) (partial_amino_acid_deletion, Not assayed or wild type, microscopy) PMID:25057016; alp7delta (deletion, microscopy) PMID:25057016
- csi1 (protein Csi1): csi1-I463N,P464N (amino_acid_mutation, Not assayed or wild type, microscopy) PMID:25057016; csi1delta (deletion, microscopy) PMID:25057016

Phenotype: transient monopolar mitotic spindle
A physical cellular phenotype in which the mitotic spindle remains monopolar when formed, with microtubules emanating from only one pole, for longer than wild-type, but eventually reaches bipolarity.
Identifier: FYPO:0009114
Synonyms: monopolar mitotic spindle that eventually reaches bipolarity; temporary monopolar mitotic spindle
Parent terms: is a monopolar mitotic spindle
